Organism: Homo sapiens
Source: miEAA, GO Annotations indirect mature

microRNAs (240):
hsa-let-7a-3p, hsa-let-7b-3p, hsa-let-7f-1-3p, hsa-let-7f-2-3p, hsa-miR-1-3p, hsa-miR-106a-5p, hsa-miR-106b-5p, hsa-miR-1185-1-3p, hsa-miR-1185-2-3p, hsa-miR-1225-3p, hsa-miR-1228-5p, hsa-miR-1233-3p, hsa-miR-124-3p, hsa-miR-1252-5p, hsa-miR-1255a, hsa-miR-1255b-5p, hsa-miR-1266-3p, hsa-miR-127-5p, hsa-miR-1270, hsa-miR-1273h-5p, hsa-miR-1278, hsa-miR-1297, hsa-miR-1303, hsa-miR-1305, hsa-miR-1322,
hsa-miR-1324, hsa-miR-143-3p, hsa-miR-145-5p, hsa-miR-149-3p, hsa-miR-149-5p, hsa-miR-17-5p, hsa-miR-181a-5p, hsa-miR-185-5p, hsa-miR-18b-5p, hsa-miR-192-3p, hsa-miR-193b-5p, hsa-miR-19a-3p, hsa-miR-19b-3p, hsa-miR-200c-5p, hsa-miR-202-3p, hsa-miR-205-3p, hsa-miR-2052, hsa-miR-208a-3p, hsa-miR-208b-3p, hsa-miR-20a-5p, hsa-miR-20b-5p, hsa-miR-2113, hsa-miR-218-5p, hsa-miR-221-3p, hsa-miR-222-3p,
hsa-miR-223-3p, hsa-miR-224-3p, hsa-miR-25-3p, hsa-miR-26a-5p, hsa-miR-26b-5p, hsa-miR-29a-3p, hsa-miR-29b-3p, hsa-miR-29c-3p, hsa-miR-300, hsa-miR-30b-3p, hsa-miR-3117-5p, hsa-miR-3125, hsa-miR-3127-3p, hsa-miR-3145-5p, hsa-miR-3161, hsa-miR-3187-3p, hsa-miR-3190-5p, hsa-miR-32-5p, hsa-miR-330-3p, hsa-miR-335-3p, hsa-miR-335-5p, hsa-miR-339-5p, hsa-miR-340-5p, hsa-miR-3606-5p, hsa-miR-3609,
hsa-miR-3614-5p, hsa-miR-3617-5p, hsa-miR-3620-3p, hsa-miR-363-3p, hsa-miR-3658, hsa-miR-3662, hsa-miR-367-3p, hsa-miR-367-5p, hsa-miR-3689a-3p, hsa-miR-3689b-3p, hsa-miR-3689c, hsa-miR-3692-3p, hsa-miR-376c-3p, hsa-miR-381-3p, hsa-miR-3916, hsa-miR-3926, hsa-miR-3929, hsa-miR-410-3p, hsa-miR-425-5p, hsa-miR-4266, hsa-miR-4269, hsa-miR-4272, hsa-miR-4282, hsa-miR-4306, hsa-miR-4307,
hsa-miR-432-5p, hsa-miR-4326, hsa-miR-4433a-3p, hsa-miR-4433b-3p, hsa-miR-4435, hsa-miR-4465, hsa-miR-4470, hsa-miR-4486, hsa-miR-4504, hsa-miR-4514, hsa-miR-4531, hsa-miR-4537, hsa-miR-4635, hsa-miR-4644, hsa-miR-4649-5p, hsa-miR-4666a-3p, hsa-miR-4683, hsa-miR-4684-3p, hsa-miR-4684-5p, hsa-miR-4692, hsa-miR-4694-3p, hsa-miR-4697-3p, hsa-miR-4701-5p, hsa-miR-4711-3p, hsa-miR-4713-3p,
hsa-miR-4728-5p, hsa-miR-4729, hsa-miR-4742-5p, hsa-miR-4755-3p, hsa-miR-4768-5p, hsa-miR-4776-3p, hsa-miR-4786-5p, hsa-miR-4789-5p, hsa-miR-4793-3p, hsa-miR-4797-5p, hsa-miR-483-3p, hsa-miR-483-5p, hsa-miR-484, hsa-miR-496, hsa-miR-499a-5p, hsa-miR-500a-3p, hsa-miR-5010-3p, hsa-miR-504-5p, hsa-miR-508-5p, hsa-miR-518a-5p, hsa-miR-5192, hsa-miR-519d-3p, hsa-miR-522-3p, hsa-miR-526b-3p, hsa-miR-526b-5p,
hsa-miR-527, hsa-miR-541-3p, hsa-miR-542-3p, hsa-miR-548ah-5p, hsa-miR-548at-5p, hsa-miR-548aw, hsa-miR-548s, hsa-miR-548u, hsa-miR-550a-3p, hsa-miR-552-5p, hsa-miR-556-5p, hsa-miR-5580-3p, hsa-miR-561-3p, hsa-miR-5680, hsa-miR-5682, hsa-miR-5696, hsa-miR-571, hsa-miR-579-3p, hsa-miR-588, hsa-miR-590-3p, hsa-miR-599, hsa-miR-602, hsa-miR-605-5p, hsa-miR-6074, hsa-miR-6082,
hsa-miR-6089, hsa-miR-610, hsa-miR-6126, hsa-miR-6134, hsa-miR-620, hsa-miR-641, hsa-miR-6499-3p, hsa-miR-6500-3p, hsa-miR-6502-3p, hsa-miR-6505-5p, hsa-miR-6508-5p, hsa-miR-651-3p, hsa-miR-6512-3p, hsa-miR-6516-5p, hsa-miR-654-5p, hsa-miR-656-3p, hsa-miR-661, hsa-miR-664b-3p, hsa-miR-6715b-3p, hsa-miR-6715b-5p, hsa-miR-6720-5p, hsa-miR-6729-5p, hsa-miR-6756-3p, hsa-miR-6758-3p, hsa-miR-6779-5p,
hsa-miR-6780a-5p, hsa-miR-6785-5p, hsa-miR-6799-5p, hsa-miR-6808-3p, hsa-miR-6809-3p, hsa-miR-6817-3p, hsa-miR-6833-3p, hsa-miR-6849-3p, hsa-miR-6859-5p, hsa-miR-6864-5p, hsa-miR-6865-3p, hsa-miR-6871-3p, hsa-miR-6873-3p, hsa-miR-6879-3p, hsa-miR-6883-5p, hsa-miR-6888-5p, hsa-miR-7-5p, hsa-miR-7106-5p, hsa-miR-7110-3p, hsa-miR-7152-5p, hsa-miR-7161-5p, hsa-miR-758-3p, hsa-miR-766-3p, hsa-miR-767-5p, hsa-miR-7703,
hsa-miR-7843-3p, hsa-miR-7850-5p, hsa-miR-8055, hsa-miR-8067, hsa-miR-8087, hsa-miR-8485, hsa-miR-92a-3p, hsa-miR-92b-3p, hsa-miR-93-5p, hsa-miR-935, hsa-miR-939-3p, hsa-miR-944, hsa-miR-95-5p, hsa-miR-98-3p, hsa-miR-98-5p

microRNA set: negative regulation of intrinsic apoptotic signaling pathway by p53 class mediator (GO:1902254)
